Gene list: sod2
Species: Homo sapiens
Database: Harmonizome dataset GeneRIF Biological Term Annotations
Description: superoxide dismutase 2, mitochondrial. This gene is a member of the iron/manganese superoxide dismutase family. It encodes a mitochondrial protein that forms a homotetramer and binds one manganese ion per subunit. This protein binds to the superoxide byproducts of oxidative phosphorylation and converts them to hydrogen peroxide and diatomic oxygen. Mutations in this gene have been associated with idiopathic cardiomyopathy (IDC), premature aging, sporadic motor neuron disease, and cancer. Alternate transcriptional splice variants, encoding different isoforms, have been characterized. [provided by RefSeq, Jul 2008] (NCBI Entrez Gene Database, 6648)
Set type: biological term
Association: gene-biological term associations from literature-supported statements describing functions of genes
Measurement: association by literature curation

Genes (64):
AR VHL MMP9 IL6 SP1 NFKBIA PON1 ANXA2 TGFB1 SOD1 GPX3 MT-ATP6 SOD2 GSTP1 SP3 GSTM1 TNF XIAP PINK1 NPM1 PTGS2 PTEN MAP3K7 NFKB1 ATXN3
NQO1 MIR222 VEGFA NOS3 NQO2 XRCC3 FOXO4 HIF1A IL1B DAB2 NR3C1 TDRP CAT SOD3 NAMPT SIRT1 ABCC4 S100A8 MPO DDB2 PRKAA1 GPX1 ALDH1A1 ERCC2 NTRK1
VASH1 USP36 CXCL8 STAT3 CYP2C19 FABP5 ARG1 SIRT3 MBP XRCC1 MGST1 HOXA13 AKR1B1 ATM
